# middle ear morphogenesis

Organism: Homo sapiens
Source: miEAA, miRPathDB GO Biological process mature

microRNAs (2):
hsa-miR-200c-3p, hsa-miR-33b-5p
